GO term: retinol O-fatty-acyltransferase activity
Species: Danio rerio
Database: Gene Ontology annotations
Description: Catalysis of the reaction: acyl-CoA + retinol = CoA + retinyl ester.
Identifier: GO:0050252
Parent terms: is a acyltransferase activity, transferring groups other than amino-acyl groups
Aspect: molecular function
Evidence codes: IEA electronic annotation; ISS sequence or structural similarity

Genes annotated directly (1):
- dgat2 (diacylglycerol O-acyltransferase 2): enables, IEA; ISS
